Set: PANC0813
Species: Homo sapiens
Database: Harmonizome dataset Achilles Cell Line Gene Essentiality Profiles
Set type: cell line
Association: gene-cell line associations by sensitivity of cell line to gene knockdown
Measurement: relative cell proliferation

Increased fitness (176):
BST1, TBX21, UBE2E3, PITPNM1, PDS5B, SULF1, AFF1, CEACAM1, YBX1, MTFMT, IVNS1ABP, CHML, OR1G1, PPP2R3A, DBH, ARG2, MAPT, PIP5KL1, ETV6, ATM, RASGRP3, BBX, TAS2R60, BCL2L13, PA2G4,
ST8SIA2, IL1RAP, GATM, AKT2, IRAK4, TRIM49, EPB41, CYP2R1, HSPA14, RAB6B, DLG2, SLC26A11, MIF, ZNF619, MIB1, CELF2, OR3A3, CDKL3, HSF1, GTF2I, KRT6A, ABAT, DBNL, CBL, ZNF358,
BCL7C, OR51F2, SRY, CTPS2, HOXB8, EDN1, ARNT, SHPRH, AGTRAP, CIB3, STEAP3, NDUFS1, PLAAT1, DCLK3, CAD, ACRBP, AOC3, ZNF362, PPM1A, DTX3L, POLA2, STX12, CHRNA4, POP1, MAP3K4,
PROC, HIBADH, OR7A5, H2BC11, PRAG1, INKA2, IL21, EPHA5, ZNF787, SLC6A18, CIC, TDRD9, ENPP5, HLA-DQB2, PTBP3, BCL2L2, GYS1, PDE6G, ATP5PO, ZBTB26, ART5, TIGD6, WSB2, ZNF347, TRIM60,
MAP3K7, NAMPT, H1-8, RLF, CXCL16, ARG1, RANBP9, SIAH3, SPEN, LDHB, BAZ2B, GIT2, ZHX2, PNLIPRP1, SERPINA4, LYPLAL1, ZNF860, ZNF138, MICAL3, OIT3, SLC37A2, ZNF766, RNH1, GPR160, UCP3,
OR3A2, MKRN1, GTSE1, CYP8B1, KAT2A, CPT1B, ARHGAP15, ZNF805, STARD8, NCR1, HTR2B, EP300, TFAP2E, ARPC5, TUBA3C, TWNK, GNGT2, PGAP1, AP3M2, TBP, MOCS2, POM121, SLC27A6, RAB19, UQCRC2,
GAL, MTMR1, ZNF701, QDPR, COX6B1, ALX3, GRM5, SLC28A1, GNAT1, SLC19A2, ZP2, KLK11, CD248, TBC1D8B, CCNJ, NECTIN4, MMP19, DPM2, HMGCS1, ODC1, TNFRSF19, ARSJ, PRSS55, PLA2G4B, PON1,
ALG1L1P

Decreased fitness (336):
NFRKB INMT NUTF2 CDCA8 UFC1 POLR2J PCSK4 PSMB1 HSPE1-MOB4 H3C11 STX4 BRAP PSMD8 BAZ1A HTR6 SBNO1 TMED2 CHERP KAT8 OGT NSMCE1 MAD2L1 EXOSC8 TRPM5 EPRS1
RAB10 SLC7A1 ZNF791 SOX9 TUBB4A DRD3 GSTP1 PSMC5 RBMXL1 POLR1F TMEM130 POLR2B NUP54 PGD RBBP6 DUS1L MATR3 COPE HOXA9 CCT5 ABCB7 UPF1 UGT1A1 WNT2B RARS1
RAP1GDS1 BCORL1 EIF2S2 ALG5 RBMX SLC12A1 LARS1 ANAPC5 RHOG CCT2 MRPS16 PRPF6 BCAS2 FANCD2 VHL MAFK SEC24C RABEP1 GTF2F1 ISCU MED9 AP2S1 RABGGTA SON NRF1
HPGDS XRN2 PSMD3 POLD1 SMC1A RPN1 DR1 PAFAH1B1 KRTAP23-1 CCL25 SPOCK3 FERMT1 THBS1 HSPA1A IGBP1P1 UROD EHMT1 RFC2 PSMC2 DNM1P46 LUC7L TRIM33 POLR2J4 ZNF207 ELP3
RBM22 FN3K NAA15 FECH SHOX2 PPIE U2SURP PSMD11 MED28 SYT11 APOC3 NAA10 ZNF211 CENPA PPP1CB RPS12 PAX9 NCOA4 GAK LARGE2 CIB2 LIN52 CABP4 MED1 JUNB
KIF5A FOSL2 KIR2DS4 PRP4K RPAP1 USP5 BIRC5 SEM1 MGAT2 MTMR14 TULP4 NPM1 PPFIA1 LSM2 SMC2 DHPS MAN2B1 FHIT ACOX1 LSM7 NAA38 INHBA USP34 GRINA MKX
RAB33A ERCC2 GTF3A ZNF696 SNRPB2 GRIA2 LTBR RPP40 DHX8 GPN3 LIMS1 CYP4A22 COPB2 CDK9 ROGDI FETUB PEDS1 PCDHA11 PSMB6 NEUROD4 BLOC1S1-RDH5 PPIL4 SSBP2 EIF5AL1 UBAC2
PSMA2 POLR2G GPR35 CNP UCN SCN2A SLC25A22 MFSD11 ONECUT2 PSMD12 HSPA9 RAB23 CENPN SLC22A12 SRP9 NOG BUB1B RLIM EIF4G1 OR1S1 PSMC4 ATP6V1B2 TSC1 DOCK5 AHCTF1
SLC14A2 GTF3C4 RPH3A PRPF38A NCBP2 TIMM50 AMDHD1 ASGR1 PTPRC ATF7IP2 FPGT QRSL1 FXN PLK4 SNRPB POU2AF1 TOPBP1 TFG PEX5 MYH9 H1-7 TAF13 PSMA4 ZNF423 DIDO1
PTAFR EBNA1BP2 WWTR1 RNF183 COPA RYK MYL12B SAE1 BACH1 DRAP1 LSM6 NSF ADH1A RACGAP1 SEMA7A PC RAP1B EMP2 LSM4 GUSBP1 CASP8AP2 UTP4 CXCL6 PRCC CTR9
URI1 NTSR2 TFRC CCND2 EIF5A GNG7 EIF2B5 SLC7A5 ALYREF PSMA7 U2AF2 IKZF2 IGSF8 PPP1R10 POLR1B ZNF581 IGFBP4 PVR TWIST1 SF3B3 ZNF573 H3C10 MAPK4 DLK2 OR52L1
CLNS1A IL4 SRRT NUP155 COTL1 SLC10A4 SLC39A7 GRB2 DNA2 HLA-E FBXL20 BRCA1 RUVBL1 RPS17 PHF23 ZP3 FTH1P3 RYR2 CSE1L STAT3 ATR NDUFB2 VPS28 POLA1 CERS5
ECD WDR18 PABPN1 IFI30 DHX38 DHX37 PSMD1 EMX2 ALG8 P2RY6 ATP6V0C DDR2 POLD4 GPR135 FUT6 EGLN2 RHEB RAN AUP1 OAZ1 SYT13 STIL IL17C IGF1R MOB4
DCTN4 ILF3 POLR2F IARS2 ATP1A2 MRGPRD HNRNPH1 SRSF7 RBM26 PSMD4 MYCBP2
